Phenotype: Linear hyperpigmentation
Species: Homo sapiens
Database: Human Phenotype Ontology gene annotations
Identifier: HP:0007546
Parent terms: is a Irregular hyperpigmentation

Genes with this phenotype in their diseases (2):
- FGFR1 (fibroblast growth factor receptor 1): encephalocraniocutaneous lipomatosis (OMIM:613001)
- PORCN (porcupine O-acyltransferase): focal dermal hypoplasia (OMIM:305600)
